Organism: Homo sapiens
Source: Harmonizome dataset Pathway Commons Protein-Protein Interactions
Set type: interacting protein
Association: protein-protein associations from low-throughput or high-throughput protein-protein interaction data
Measurement: association by data aggregation

Genes (68):
AAR2 AQR ATG12 ATG16L1 ATG16L2 ATG3 ATG5 BCAS2 C9orf78 CD2BP2 CDC40 CDC5L CRNKL1 CWC15 DDX23 DHX15 DHX35 DHX38 EAPP ECD EFTUD2 HOMER1 HOMER3 ISY1 LSM4
NAA38 NCDN NRF1 PAXBP1 PLOD2 PLRG1 PPIE PPIH PPIL1 PRPF19 PRPF31 PRPF6 PRPF8 PUM2 RPL17 RSRC1 RUVBL1 RUVBL2 SAAL1 SART1 SH3GLB1 SNRNP200 SNRNP27 SNRNP40 SNRPB
SNRPD1 SNRPD2 SNRPD3 SNRPE SNRPG SNU13 SNW1 SYF2 TECPR1 TERF2 TFIP11 TSSC4 TTC27 UBC USP39 VKORC1 XAB2 ZNHIT2

Gene list: CCDC12
coiled-coil domain containing 12.  (NCBI Entrez Gene Database, 151903)
Link: http://www.ncbi.nlm.nih.gov/gene/151903
